Organism: Mus musculus
Source: Gene Ontology annotations
Aspect: biological process
Evidence codes: IEA electronic annotation; ISO sequence orthology

Genes annotated directly (1):
- Sirt6 (sirtuin 6): involved in, ISO; IEA

GO term: post-embryonic cardiac muscle cell growth involved in heart morphogenesis
The growth of a cardiac muscle cell during the postembryonic period that contributes to the shaping of the heart.
Identifier: GO:0003247
Parent terms: is a growth involved in heart morphogenesis; is a developmental cell growth; part of cardiac muscle tissue growth involved in heart morphogenesis
